# Undifferentiated carcinoma

Organism: Homo sapiens
Source: Enrichr library DisGeNET
Set type: genes associated with a disease
Resource: https://www.disgenet.org

Genes (236):
ABCB1, ACKR3, ACSL1, ACTB, ACTG1, ACTN4, ADCY5, ADGRE5, ALCAM, ANGPTL4, ANXA1, ANXA4, AQP1, AQP3, AQP4, ATP5IF1, ATP7B, BASP1, BCL2, BCL2L1, BCL2L12, BRAF, BRCA1, CADM1, CAPZB,
CASK, CCL22, CCND1, CCNH, CDC42, CDH1, CDK2, CDK4, CDKN1A, CDKN2A, CDS1, CNN3, COL5A1, CORO1A, CSF2, CSF3, CSN2, CSN3, CTNNB1, CYLD, CYP19A1, DBI, DES, DNMT1, DNMT3B,
DUSP6, EEF1A1, EFEMP1, EGFR, EGR1, EIF5A, EMD, EMSY, ENO1, EPCAM, EPHX1, ERBB2, ESR1, ESR2, EZR, FABP4, FBN2, FBXW7, FHIT, FN1, FOSL1, FURIN, G0S2, GAPDH, GATA3,
GATM, GDA, GGT1, GLYCAM1, GNAI2, GORASP1, GPLD1, GRP, GSS, GSTP1, GSTT1, H3-3B, HBA1, HHEX, HIF1A, HMGA2, HNRNPA1, HRAS, ID3, ID4, IL10, IL18, IL6ST, INSIG1, ITGAM,
ITGB2, KITLG, KRAS, KRT5, KRT71, KYAT1, LGALS7, LIN7A, LMNA, LPL, LSR, LY96, MDH2, MERTK, MET, MGP, MIF, MIR126, MLH1, MPZL1, MRC2, MRO, MSH2, MSLN, MSN,
MT-CO1, MT-CO2, MUC1, MUC16, MYC, NBR1, NCOA4, NDN, NFKBIA, NKX2-1, NRAS, NSMF, NUPR1, NUTM1, OXT, PADI4, PCNA, PDGFA, PDLIM7, PEBP1, PGAM1, PGR, PHB1, PIK3CA, PIK3R1,
PKM, PLAUR, PLK2, PMS2, PPARA, PPARG, PPP2R1A, PRDX2, PRLR, PSMA4, PSME1, PTBP1, PTCH1, PTEN, PTGS1, PTGS2, PTN, RAN, RAP1A, RASA1, RASGRF2, RB1, RBP1, RBP4, RCN1,
RELA, RET, RHOA, RPL3, RPL6, RPS14, S100A6, S1PR1, SCARB1, SCD, SCLC1, SELENOP, SGK1, SLC12A2, SLC12A9, SLC25A10, SMARCAL1, SMARCB1, SNCG, SNRPD3, SOD2, SOX9, SPARC, SPINT2, SRF,
SRSF2, STAT3, STAT5A, STMN1, SYT1, TERT, TF, TG, TGFB1, TGFBR2, THRSP, TIE1, TKT, TLE4, TLR4, TMEM37, TP53, TP53I3, TP63, TPM3, TPO, TRPS1, TSC22D1, TSHR, TUBB2B,
TYMP, UBE2I, UCP2, URI1, VAMP8, VEGFA, VHL, VTN, WNK1, XDH, YWHAZ
